Organism: Homo sapiens
Source: SynGO expert annotations, shown on human orthologs

Genes annotated directly (3):
- MAGI2 (membrane associated guanylate kinase, WW and PDZ domain containing 2): (Cultured neurons, RNAi / shRNA, Antibody, Confocal) PMID 23751499
- RAPSN (receptor associated protein of the synapse): (Intact tissue, Non-neuronal tissue, Genetic transformation, Over-expression, Antibody, Confocal, IP + WB/MSMS) PMID 27839998
- GIT1 (GIT ArfGAP 1): (Cultured neurons, RNAi / shRNA, Confocal, Whole-cell patch clamp) PMID 25284783

Synaptic term: structural constituent of postsynaptic specialization
Identifier: GO:0098879
Parent terms: under structural constituent of postsynapse
